Organism: Homo sapiens
Source: miEAA, miRTarBase mature

microRNAs (1):
hsa-miR-26b-5p

microRNA set: PSMB8
